# distal arthrogryposis type 2A

Organism: Drosophila melanogaster
Source: Alliance of Genome Resources disease annotations
Evidence codes: IEA electronic annotation

A Freeman-Sheldon syndrome that has material basis in heterozygous mutation in the MYH3 gene on chromosome 17p13.1.

Associated genes (1):
- Mhc (Myosin heavy chain): implicated, CEA (Mhc<1>|P{UAS-Mhc.R672H}unspecified) PMID:30826400; CEA (Mhc<1>|P{UAS-Mhc.R672C}unspecified) PMID:30826400; CEA (Mhc<10>|P{Mhc.Y583S}unspecified) PMID:33524372; 2 more | implicated via orthology, IEA based on MYH3 (Hsa)

Identifier: DOID:0111605
Synonyms: DA2A; distal arthrogryposis type 2A (Freeman-Sheldon)
Parent terms: is a autosomal dominant disease; is a Freeman-Sheldon syndrome
